Organism: Homo sapiens
Source: Enrichr library Rummagene transcription factors
Set type: gene sets mined from supplementary tables of open-access papers
Resource: https://rummagene.com/

Genes (36):
- SLC22A10 (solute carrier family 22 member 10 (gene/pseudogene))
- RAD54L2 (RAD54 like 2)
- DCTN5 (dynactin subunit 5)
- OMA1 (OMA1 zinc metallopeptidase)
- FBXW9 (F-box and WD repeat domain containing 9)
- MMP17 (matrix metallopeptidase 17)
- RIF1 (replication timing regulatory factor 1)
- MRPL28 (mitochondrial ribosomal protein L28)
- SAR1B (secretion associated Ras related GTPase 1B)
- KISS1R (KISS1 receptor)
- SGCB (sarcoglycan beta)
- TYR (tyrosinase)
- OC90 (otoconin 90)
- SERPINB4 (serpin family B member 4)
- CEMIP (cell migration inducing hyaluronidase 1)
- CTDSPL (CTD small phosphatase like)
- SMYD5 (SMYD family member 5)
- BMPR1A (bone morphogenetic protein receptor type 1A)
- SLC22A9 (solute carrier family 22 member 9)
- ZNF579 (zinc finger protein 579)
- TRMT44 (tRNA methyltransferase 44 homolog)
- KRT77 (keratin 77)
- SH3BP2 (SH3 domain binding protein 2)
- RSPRY1 (ring finger and SPRY domain containing 1)
- SERPINB3 (serpin family B member 3)
- SFTPA1 (surfactant protein A1)
- KRT86 (keratin 86)
- PDK1 (pyruvate dehydrogenase kinase 1)
- SKIC3 (SKI3 subunit of superkiller complex)
- SFTPA2 (surfactant protein A2)
- PAX3 (paired box 3)
- USP28 (ubiquitin specific peptidase 28)
- MROH9 (maestro heat like repeat family member 9)
- DMRT1 (doublesex and mab-3 related transcription factor 1)
- SLC22A25 (solute carrier family 22 member 25)
- DMRTA2 (DMRT like family A2)

Gene set: PMC10274674-media-4.pdf-1-ZNF829 ZNF829
Study: PMC10274674
